# cell adhesion

Organism: Candida tropicalis MYA-3404
Source: Gene Ontology annotations
Aspect: biological process
Evidence codes: IEA electronic annotation

The attachment of a cell, either to another cell or to an underlying substrate such as the extracellular matrix, via cell adhesion molecules.

Genes annotated directly: acts upstream of or within, IEA (36):
DFI1, CTRG_03791, DSE1, CTRG_04251, WOR1, CTRG_03871, CTRG_03788, CTRG_02229, ASC1, MSB1, CTRG_01030, CTRG_03798, CTRG_03882, CTRG_03797, MP65, AAF1, HOG1, CTRG_02074, SWI1, INT1, PGA63, CTRG_01028, AHR1, CTRG_00941, ALS6,
ADH1, TEC1, HTA3, CTRG_02293, CTRG_03786, AFT2, CTRG_01038, CTRG_01041, HIS4, CTRG_00478, CTRG_03787

Further genes annotated to more specific terms (46):
AAH1, ACE2, ADA2, BCR1, CEK1, CHS7, CRK1, CTRG_00168, CTRG_01910, CTRG_02558, CTRG_02805, CTRG_03745, CTRG_04858, CUP5, CYR1, GPD1, HAP2, HAP31, HAP5, MNT1, MNT2, NOT5, NPT1, PDE2, PGA1,
PHR1, PMT1, PRA1, RAP1, RAS1, RBR2, RBT5, RHR2, SFL1, SFL2, SFP1, SOK1, SSU81, STE2, TDH3, TPK2, VMA11, VMA4, XOG1, YPS7, YVC1

Identifier: GO:0007155
Parent terms: is a cellular process
Child terms with annotated genes: cell-substrate adhesion (40); cell-cell adhesion (21)
